SNORD75 (Homo sapiens): relations recorded in curated interaction databases

SNORD75 interacts with TNIP2 (BioGRID) [PMID 27609421].